Gene set: spondyloepimetaphyseal dysplasia
Species: Homo sapiens
Database: Harmonizome dataset DISEASES Text-mining Gene-Disease Association Evidence Scores
Description: An osteochondrodysplasia that results_in abnormalities of bone growth located_in vertebral column, located_in epiphysis, located_in metaphysis. (Human Disease Ontology, DOID_0080027)
Set type: disease
Association: gene-disease associations from automated text-mining of biomedical literature
Measurement: association by text-mining

Genes (44):
- SEMA3A (semaphorin 3A)
- COL2A1 (collagen type II alpha 1 chain)
- PAPSS2 (3'-phosphoadenosine 5'-phosphosulfate synthase 2)
- DYM (dymeclin)
- KIF22 (kinesin family member 22)
- PAPSS1 (3'-phosphoadenosine 5'-phosphosulfate synthase 1)
- B3GALT6 (beta-1,3-galactosyltransferase 6)
- RAB33B (RAB33B, member RAS oncogene family)
- MATN3 (matrilin 3)
- GALNS (galactosamine (N-acetyl)-6-sulfatase)
- COMP (cartilage oligomeric matrix protein)
- POLE2 (DNA polymerase epsilon 2, accessory subunit)
- EPYC (epiphycan)
- COL10A1 (collagen type X alpha 1 chain)
- LAX1 (lymphocyte transmembrane adaptor 1)
- ACAN (aggrecan)
- COL9A3 (collagen type IX alpha 3 chain)
- TRPV4 (transient receptor potential cation channel subfamily V member 4)
- FGFR3 (fibroblast growth factor receptor 3)
- COL9A2 (collagen type IX alpha 2 chain)
- CCNB2 (cyclin B2)
- NIN (ninein)
- CSPG4 (chondroitin sulfate proteoglycan 4)
- MMP13 (matrix metallopeptidase 13)
- MATN1 (matrilin 1)
- COL11A2P1 (collagen type XI alpha 2 pseudogene 1)
- COL11A2 (collagen type XI alpha 2 chain)
- CNTLN (centlein)
- DDR2 (discoidin domain receptor tyrosine kinase 2)
- SLC26A2 (solute carrier family 26 member 2)
- DCN (decorin)
- COL11A1 (collagen type XI alpha 1 chain)
- ASPN (asporin)
- COL3A1 (collagen type III alpha 1 chain)
- IHH (Indian hedgehog signaling molecule)
- PLP1 (proteolipid protein 1)
- HTRA1 (HtrA serine peptidase 1)
- GOLPH3 (golgi phosphoprotein 3)
- FLNA (filamin A)
- COL1A1 (collagen type I alpha 1 chain)
- RNASEH2A (ribonuclease H2 subunit A)
- RUNX2 (RUNX family transcription factor 2)
- COL1A2 (collagen type I alpha 2 chain)
- GGT2P (gamma-glutamyltransferase 2, pseudogene)
